# ZNF532 (zinc finger protein 532)

Organism: Homo sapiens
Source: ChEA3 tissue library, skin
Content: genes co-expressed with the factor in samples of this tissue

Co-expressed genes (300):
PLEKHG4B, MEX3A, SALL2, FAT3, CRMP1, ZNF423, IL17RD, RCOR2, IGF2BP1, FNBP1L, CAMKV, SALL4, TUBB2B, KIF5C, WSCD1, TMEM132B, PDZD4, UNC13A, TRIM71, LRRN1, TRIM24, LRIG1, NKAIN1, FXYD6, PHF21B,
FGFBP3, ADD2, ACVR2B, ZNF462, CECR2, TET1, KCNQ2, FREM2, FAM131B, GALNT17, ADCY2, PROM1, SEPTIN3, MYCN, LIN28A, RGMA, CBX2, SYT1, MAGI1, ZDHHC22, CNTNAP2, ADGRL2, JARID2, MAGEL2, NR6A1,
ARID3B, UNC5D, PHC1, CD200, NLGN3, USP44, NELL2, SMARCC1, CALB1, ADCYAP1R1, CCDC177, LIN28B, SEPHS1, PTPRZ1, VASH2, PLCH1, IGFBPL1, PTPRD, GABRB3, CACHD1, TERF1, KIF1A, PSIP1, IGDCC3, VRTN,
TEAD2, L1TD1, DNMT3B, SYT6, GRID2, STRBP, TMEM151B, SNRPN, BCL9, CRIPTO, PHC1P1, ANOS1, RP11-524C21.1, LRRC3B, CACNG7, ADGRV1, DPYSL3, KDM5B, CRABP1, NLGN4X, TAFA4, BEND4, TUNAR, TOX3, GLI2,
KIRREL2, ENTREP2, AASS, PODXL, CRISPLD1, TMEM178B, JAKMIP2, KCNH8, GPC4, FRAS1, GAL3ST3, KCNG3, BNIP3P9, KLHDC7A, ZIC3, KDR, CENPVL1, RP11-141O19.1, NXPH1, PDE9A, RIMS4, RP5-1155K23.4, FZD3, CHD7, ZSCAN10,
WNK3, NLN, PROKR1, TENM3, SPSB4, CACNG5, ITSN1, SOX13, ZDHHC19, HIP1, SCN4A, TSPAN18, MSANTD3-TMEFF1, NASP, CRIP3, PREX2, ALPL, SLC7A3, FIGNL2, SOX3, FBN3, CNMD, KLHL23, MYH10, NMRK2,
JADE1, TMEM200C, NINL, FZD5, ANKRD18CP, CGNL1, LHFPL4, ZFP42, CHRNB2, PDE7A, OTX2, GABRA5, DGKK, LARP7, ZIC5, HEPH, PIPOX, SYT2, FZD7, JPH4, NNAT, PCDHA11, SYT4, MDN1, KLKB1,
JPH3, SEMA5B, BTBD17, SCG3, NXPH2, COL26A1, GLDC, SPRY4, DPPA4, IGSF21, HLA-DPB2, APELA, PLPPR3, PRDM14, CRYGEP, YBX2, PRKX, CTD-2561J22.2, BPTF, VCAN, JMJD1C, C13orf42, SLC2A3, ADCY5, RP1-302G2.5,
ZNF93, ZIC2, GPC2, SHD, SLC6A6, LL0XNC01-16G2.1, FGFR4, AC124312.1, TMEM121B, ZMYM3, MSI1, B3GALT5, SOX2, CRB2, IGSF1, NRXN2, CLDN6, CPXM1, SETD5, IGF2BP3, CD24, CELSR3, KDM1A, YEATS2, BRSK2,
ANKRD24, ZNF609, CTNND2, HRH3, ADAMTS20, KDM6A, CHST4, TDRP, EP300, FAM163B, AGPAT4, SINHCAF, PBX1, LIG3, RAB3C, PRM1, POU2F1, PPM1E, RP11-216N14.5, CLDN19, ABI2, NANOG, SEMA6A, RP1-161N10.1, CACNA2D2,
VWDE, AIF1L, KIF1B, FAM169A, MSH2, ATP1A2, LRFN2, SLC8A3, TACR3, HUNK, GULP1, IGFBP2, ICE1, LARGE1, ZNF496, GRIK5, STOX2, AC027612.4, CCDC92B, AMER1, TTYH1, ZSCAN1, BMPR1A, LRRC4B, PTPRG,
PEG10, KIF21B, SOX11, SFRP2, IGLON5, GLI3, NUDT10, ZNF589, ATCAY, ZNF134, N4BP2, TEX15, TRAPPC13P1, RP11-520B13.8, RHBDL3, PCDH11X, NCAN, DPEP3, MFSD6L, ROR1, CACNA1I, SYNGAP1, N4BP3, FGFR1, TEK
